# ROXITHROMYCIN

Organism: Homo sapiens
Source: DGIdb

Targets (9):
- IL2 (interleukin 2): NCI
- CD86 (CD86 molecule): NCI
- F2RL1 (F2R like trypsin receptor 1): DTC
- CYP3A4 (cytochrome P450 family 3 subfamily A member 4): NCI
- MLNR (motilin receptor): agonist; GuideToPharmacology
- AMOT (angiomotin): DTC
- XDH (xanthine dehydrogenase): NCI
- CD80 (CD80 molecule): NCI
- CCL11 (C-C motif chemokine ligand 11): NCI
